Organism: Homo sapiens
Source: Harmonizome dataset DepMap CRISPR Gene Dependency
Set type: cell line
Association: gene-cell line associations by sensitivity of cell line to gene knockdown
Measurement: relative cell proliferation

Genes (314):
AMELX SLC35B4 ABCD4 LRRC14B ADPGK CD320 POU3F2 GTPBP3 CCDC25 SMIM20 ENTPD5 DCAF11 SIN3B SREK1IP1 PEMT SMARCA2 MTR COX16 TMEM163 LEF1 MMACHC CASZ1 SCAF8 MCM9 TLE3
OTP MCU EFCAB12 ATPAF2 SHMT2 SEC23B PET100 FASTKD4 CATSPERD NUP42 CNTNAP3B TMEM208 TPK1 ZNF439 MTRR NAGS MTIF3 FOXA2 BCL9L POTEC BICRAL NUBPL RBFA SEC31A SOX2
TCF7L2 TAPT1 PGLS COX8A TMEM126B TRIM22 MRPL52 ZIC2 ACMSD LARP7 RPL3L MTO1 COX14 IGSF8 KGD4 TMEM223 PGP HROB GLYCTK COMMD4 CMTR2 SLC25A19 NDUFAF6 PDSS2 ZSWIM8
GTPBP10 NFE2L2 CTDSP1 STEAP2 SGSH HNRNPD SCO1 PAPSS1 RHO NHERF2 SCFD2 RUNX2 AOC3 UCN2 SRRD COQ7 DMAC1 RAD51B WDR4 CFAP144 RFX2 NUP37 RDH8 STK35 UGDH
CABIN1 CROCC GFM2 HNRNPF PCYT2 CTNNB1 UPP1 BOLA3 NDUFAF5 PAN3 LIG3 LRIG2 SPRING1 USF1 EML3 C6orf163 SLC25A51 NFAT5 PUS1 MTFMT HELZ2 PET117 ALAD GTPBP8 ITPK1
CDH1 DCPS FUT6 IREB2 CEP135 FGFR1 TRMT1 NME6 ZNF837 IPMK COMMD3 COX18 PCDHA6 UBALD2 HK2 HIP1 FDFT1 CNOT4 MED16 HCCS NDUFAF7 CRACDL PPCDC SLX9 KRT72
SUCO HDAC5 C19orf25 UGT1A7 CARS2 FH HDGFL1 NDUFS7 AP1G1 SSH3 CLPB POTEF GADD45GIP1 COX19 H1-6 IFT122 CAPS CHCHD3 RPRD2 RNASEH2A MRPS33 RBM12 NMS IBA57 MRPS17
KDM4B CBFB NAV1 TOMM70 NR1H2 NKD1 GOLT1B GATB NDUFAF4 SQOR EXT1 TFB1M COA6 ANXA9 FOXRED1 SOX21 SMDT1 OR11H4 POLG2 COA4 DRG2 CD37 PDSS1 SMS ARHGAP23
LIPG CNBP MRPL51 DDX28 SSR2 COA3 TIMMDC1 FAAH PHETA2 GLYATL3 TRIM43 NDUFC1 SLC38A2 INSRR LLGL1 ADAMTS20 MIPEP DARS2 SPOP POLG NARS2 PTDSS1 KRT1 AASDHPPT RPIA
LDHA USH1G SREBF1 DNM3 TTBK1 DAPK3 MCAT PRKACG MTIF2 RAB18 LRP11 PRUNE1 CNKSR2 NDUFA1 DCLK2 CNTFR RPS6KL1 UAP1 OR4C11 SLC33A1 CEP250 ACAD9 LRRC20 GET4 EIF4H
CLCNKB CCL22 PDE11A ATP5MJ ABHD17A CPOX NDUFAF3 PTP4A2 GCSH BHMT NFU1 TRMT61A GPR156 TMOD2 TUBB3 MRPL13 NDUFB2 SFT2D3 PLA2G4B FCHO2 TGM6 MTHFD1 C2orf42 OR2T5 MED15
CYTIP HARS2 SLC47A1 MRM3 MRM2 CRIP3 SEMA4A SULT1A1 AJAP1 C16orf90 TBC1D28 DHODH OOEP NOA1 FLII TRUB2 STXBP3 ERAL1 UQCC2 SURF1 AQP7 CLIP1 BRD9 NDUFB5 TEFM
MBD4 IAPP DRC3 MIXL1 NOSIP WNT1 OR2B2 TRIR MRPS18C GATA5 EXT2 CAMLG PKD2L1 RAD50

Set: HSQ89
Sinonasal Squamous Cell Carcinoma cell line (Cancer Dependency Map)
Link: https://depmap.org/portal/cell_line/ACH-002044
